Organism: Homo sapiens
Source: miEAA, GO Annotations indirect mature

microRNAs (372):
hsa-miR-6794-5p, hsa-miR-3681-3p, hsa-miR-548an, hsa-miR-24-3p, hsa-miR-6864-5p, hsa-miR-6085, hsa-miR-3127-5p, hsa-miR-6769a-3p, hsa-miR-1286, hsa-miR-7974, hsa-miR-188-5p, hsa-miR-6788-5p, hsa-miR-5693, hsa-miR-130b-5p, hsa-miR-376c-3p, hsa-miR-4753-3p, hsa-miR-4257, hsa-miR-219a-2-3p, hsa-miR-504-3p, hsa-miR-4741, hsa-miR-3122, hsa-miR-6854-5p, hsa-miR-122-5p, hsa-miR-3192-5p, hsa-miR-3918,
hsa-miR-3065-3p, hsa-miR-1234-3p, hsa-miR-30e-3p, hsa-miR-3934-3p, hsa-miR-6748-5p, hsa-miR-3175, hsa-miR-1972, hsa-miR-4756-3p, hsa-miR-6893-5p, hsa-miR-3184-5p, hsa-miR-125b-5p, hsa-miR-4454, hsa-miR-5703, hsa-miR-6510-5p, hsa-miR-493-5p, hsa-miR-1294, hsa-miR-4662a-5p, hsa-miR-7109-5p, hsa-miR-6855-5p, hsa-miR-30c-2-3p, hsa-miR-6759-3p, hsa-miR-143-3p, hsa-miR-2114-3p, hsa-miR-4328, hsa-miR-26a-1-3p,
hsa-miR-940, hsa-miR-6745, hsa-miR-6088, hsa-miR-4483, hsa-miR-363-5p, hsa-miR-6801-5p, hsa-miR-3153, hsa-miR-4427, hsa-miR-450a-1-3p, hsa-miR-181d-3p, hsa-miR-3689b-3p, hsa-miR-1249-5p, hsa-miR-145-5p, hsa-miR-129-1-3p, hsa-miR-3129-5p, hsa-miR-6779-5p, hsa-miR-545-5p, hsa-miR-302c-5p, hsa-miR-302c-3p, hsa-miR-92a-2-5p, hsa-miR-106b-5p, hsa-miR-5572, hsa-miR-1245b-3p, hsa-miR-1273h-5p, hsa-miR-6770-5p,
hsa-miR-215-3p, hsa-miR-6739-5p, hsa-miR-4298, hsa-miR-758-3p, hsa-miR-324-3p, hsa-miR-6787-3p, hsa-miR-4670-3p, hsa-miR-6757-5p, hsa-miR-4436b-3p, hsa-miR-218-5p, hsa-miR-6879-3p, hsa-miR-663a, hsa-miR-6850-3p, hsa-miR-1250-3p, hsa-miR-5187-3p, hsa-miR-5189-3p, hsa-miR-6769b-5p, hsa-miR-4675, hsa-miR-5683, hsa-miR-127-5p, hsa-miR-6737-3p, hsa-miR-1293, hsa-miR-6773-3p, hsa-miR-214-3p, hsa-miR-215-5p,
hsa-miR-199a-3p, hsa-miR-541-3p, hsa-miR-26b-5p, hsa-miR-3143, hsa-miR-1275, hsa-miR-1910-3p, hsa-miR-193a-5p, hsa-miR-4463, hsa-miR-27b-3p, hsa-miR-17-5p, hsa-miR-142-3p, hsa-let-7a-2-3p, hsa-miR-6828-5p, hsa-miR-4510, hsa-miR-6756-5p, hsa-miR-649, hsa-miR-3689c, hsa-miR-6787-5p, hsa-miR-7515, hsa-miR-616-3p, hsa-miR-4481, hsa-miR-30c-5p, hsa-miR-378a-5p, hsa-miR-3194-5p, hsa-miR-3926,
hsa-miR-30c-1-3p, hsa-miR-3150b-3p, hsa-miR-4260, hsa-miR-6797-5p, hsa-miR-5088-5p, hsa-miR-4770, hsa-miR-6730-3p, hsa-miR-3942-3p, hsa-miR-624-3p, hsa-miR-663b, hsa-let-7b-5p, hsa-miR-4655-5p, hsa-miR-6086, hsa-miR-6808-5p, hsa-miR-3163, hsa-miR-4665-5p, hsa-miR-4306, hsa-miR-4443, hsa-miR-9500, hsa-miR-129-2-3p, hsa-miR-6132, hsa-miR-6795-5p, hsa-miR-6821-3p, hsa-miR-6765-5p, hsa-miR-3127-3p,
hsa-miR-4430, hsa-miR-383-3p, hsa-miR-4665-3p, hsa-miR-30a-3p, hsa-miR-6887-5p, hsa-miR-4660, hsa-let-7a-5p, hsa-miR-6769a-5p, hsa-miR-1296-3p, hsa-miR-654-5p, hsa-miR-3714, hsa-miR-6873-5p, hsa-miR-410-3p, hsa-miR-6134, hsa-miR-511-5p, hsa-miR-636, hsa-miR-4684-3p, hsa-miR-4289, hsa-miR-6803-5p, hsa-miR-4763-3p, hsa-miR-6833-3p, hsa-miR-6830-3p, hsa-miR-3135b, hsa-miR-6127, hsa-miR-7155-5p,
hsa-miR-377-5p, hsa-miR-4525, hsa-miR-548q, hsa-miR-4434, hsa-miR-1908-5p, hsa-miR-526b-5p, hsa-miR-4516, hsa-miR-7110-3p, hsa-miR-8068, hsa-miR-520f-3p, hsa-miR-6822-3p, hsa-miR-4784, hsa-miR-320a-3p, hsa-miR-6813-5p, hsa-miR-8085, hsa-miR-3689a-3p, hsa-miR-4650-5p, hsa-miR-7150, hsa-miR-1914-5p, hsa-miR-27a-3p, hsa-miR-34b-5p, hsa-miR-148a-3p, hsa-miR-6126, hsa-miR-7851-3p, hsa-miR-6736-3p,
hsa-miR-3191-3p, hsa-miR-4425, hsa-miR-6879-5p, hsa-miR-6716-5p, hsa-miR-6832-3p, hsa-miR-6825-5p, hsa-miR-185-5p, hsa-miR-8485, hsa-miR-484, hsa-miR-7107-5p, hsa-miR-193a-3p, hsa-miR-3972, hsa-miR-3197, hsa-miR-5010-5p, hsa-miR-5088-3p, hsa-miR-4719, hsa-miR-1277-5p, hsa-miR-4699-3p, hsa-miR-331-3p, hsa-miR-765, hsa-miR-575, hsa-miR-7108-5p, hsa-miR-6499-3p, hsa-miR-320e, hsa-miR-6500-3p,
hsa-miR-92a-3p, hsa-miR-4452, hsa-miR-1202, hsa-miR-5681a, hsa-miR-6794-3p, hsa-miR-374a-5p, hsa-miR-10a-5p, hsa-miR-216a-3p, hsa-miR-450a-2-3p, hsa-miR-6836-5p, hsa-miR-7157-3p, hsa-miR-1976, hsa-miR-1255b-5p, hsa-miR-4745-5p, hsa-miR-6733-5p, hsa-miR-6817-3p, hsa-miR-6751-5p, hsa-miR-4676-5p, hsa-miR-4716-3p, hsa-miR-450b-5p, hsa-miR-6515-5p, hsa-miR-192-5p, hsa-miR-4632-5p, hsa-miR-4639-3p, hsa-miR-891a-3p,
hsa-miR-185-3p, hsa-miR-873-3p, hsa-miR-6735-5p, hsa-miR-143-5p, hsa-miR-6895-5p, hsa-miR-5582-5p, hsa-miR-4797-5p, hsa-miR-30b-3p, hsa-miR-16-5p, hsa-miR-6871-5p, hsa-miR-106a-3p, hsa-miR-1248, hsa-miR-128-3p, hsa-miR-6809-3p, hsa-miR-193b-5p, hsa-miR-432-5p, hsa-miR-4423-3p, hsa-miR-2277-3p, hsa-miR-6744-5p, hsa-let-7i-5p, hsa-miR-6133, hsa-miR-5010-3p, hsa-miR-342-5p, hsa-miR-5698, hsa-miR-4699-5p,
hsa-miR-3664-5p, hsa-let-7d-5p, hsa-miR-1178-5p, hsa-miR-491-5p, hsa-miR-30d-3p, hsa-miR-382-3p, hsa-miR-219b-3p, hsa-miR-26a-2-3p, hsa-miR-7843-5p, hsa-let-7e-5p, hsa-miR-193b-3p, hsa-miR-155-5p, hsa-miR-5011-5p, hsa-miR-3928-5p, hsa-miR-2467-3p, hsa-miR-671-5p, hsa-miR-183-5p, hsa-miR-3170, hsa-miR-3652, hsa-miR-5047, hsa-miR-3913-5p, hsa-miR-1302, hsa-miR-92a-1-5p, hsa-miR-6756-3p, hsa-miR-4736,
hsa-miR-6766-5p, hsa-miR-30e-5p, hsa-let-7g-3p, hsa-miR-1225-3p, hsa-miR-199b-3p, hsa-miR-6827-5p, hsa-miR-5187-5p, hsa-miR-6823-3p, hsa-miR-30a-5p, hsa-miR-6873-3p, hsa-miR-4668-5p, hsa-miR-21-5p, hsa-miR-4768-5p, hsa-miR-183-3p, hsa-miR-6511a-5p, hsa-miR-2682-5p, hsa-miR-6129, hsa-miR-6780a-5p, hsa-miR-4316, hsa-miR-6130, hsa-miR-939-5p, hsa-miR-1255a, hsa-miR-30d-5p, hsa-miR-4280, hsa-miR-4778-5p,
hsa-miR-1180-3p, hsa-miR-6731-5p, hsa-miR-6866-3p, hsa-miR-6844, hsa-miR-1207-5p, hsa-miR-562, hsa-miR-6878-5p, hsa-miR-3179, hsa-miR-3622a-5p, hsa-miR-4435, hsa-miR-1227-3p, hsa-miR-335-5p, hsa-miR-6790-3p, hsa-miR-6763-5p, hsa-miR-4526, hsa-miR-7106-5p, hsa-miR-4635, hsa-miR-4709-3p, hsa-miR-1343-5p, hsa-miR-6743-3p, hsa-miR-3177-5p, hsa-miR-6719-3p, hsa-miR-4680-3p, hsa-miR-4642, hsa-miR-3614-5p,
hsa-miR-1301-3p, hsa-miR-138-5p, hsa-miR-449c-5p, hsa-miR-320b, hsa-miR-3919, hsa-miR-124-3p, hsa-miR-6806-3p, hsa-miR-30b-5p, hsa-miR-3660, hsa-miR-7-5p, hsa-miR-650, hsa-miR-3121-5p, hsa-miR-5008-3p, hsa-miR-423-5p, hsa-miR-5692a, hsa-miR-6858-3p, hsa-miR-3150a-3p, hsa-miR-500b-3p, hsa-miR-2052, hsa-miR-1285-5p, hsa-miR-3154, hsa-miR-4761-3p

microRNA set: histone modification (GO:0016570)
